short-chain fatty acyl-CoA dehydrogenase activity
Canis lupus familiaris, Gene Ontology annotations

Catalysis of the reaction: a short-chain 2,3-saturated fatty acyl-CoA + H+ + oxidized [electron-transfer flavoprotein] = a short-chain (2E)-enoyl-CoA + reduced [electron-transfer flavoprotein]. A short-chain fatty acid has an aliphatic tail containing fewer than 6 carbons.

Identifier: GO:0016937
Synonyms: short-chain acyl CoA dehydrogenase; short-chain-acyl-CoA dehydrogenase activity
Parent terms: is a acyl-CoA dehydrogenase activity
Child terms with annotated genes: short-chain 2-methyl fatty acyl-CoA dehydrogenase activity (2); 3-methylbutanoyl-CoA dehydrogenase activity (1)
Aspect: molecular function
Evidence codes: IBA biological aspect of ancestor; IEA electronic annotation

Genes annotated directly (3):
- ACADSB (acyl-CoA dehydrogenase short/branched chain): enables, IEA
- IVD (isovaleryl-CoA dehydrogenase): enables, IEA
- ACADS (acyl-CoA dehydrogenase short chain): enables, IEA; IBA

Further genes annotated to more specific terms (1):
- ACAD8 (acyl-CoA dehydrogenase family member 8)
